Organism: Homo sapiens
Source: PTMsigDB
Category: kinase substrate sites curated by PhosphoSitePlus

Substrates and sites (3):
- CEP83 (centrosomal protein 83): S698
- SV2A (synaptic vesicle glycoprotein 2A): S47; T84; S45; S80; S81; S42
- KIF2A (kinesin family member 2A): S135

Kinase: TTBK2 (tau tubulin kinase 2)
